selenium binding
Gallus gallus, Gene Ontology annotations

Binding to a selenium (Se) ion.

Identifier: GO:0008430
Parent terms: is a small molecule binding
Aspect: molecular function
Evidence codes: IEA electronic annotation

Genes annotated directly: enables, IEA (5):
GPX3, LOC425662, SELENBP1, SELENOP1, SELENOP2
